renal tubular secretion
Bos taurus, Gene Ontology annotations

The elimination of substances from peritubular capillaries (or surrounding hemolymph in invertebrates) into the renal tubules to be incorporated subsequently into the urine. Substances that are secreted include organic anions, ammonia, potassium and drugs.

Identifier: GO:0097254
Parent terms: is a renal system process; is a excretion
Child terms with annotated genes: renal sodium excretion (1); renal potassium excretion (1); renal phosphate excretion (1); renal urate salt excretion (1)
Aspect: biological process
Evidence codes: IEA electronic annotation; ISS sequence or structural similarity

Genes annotated directly (2):
- SLC22A6 (solute carrier family 22 member 6): involved in, IEA; ISS
- ATP6V0A4 (ATPase H+ transporting V0 subunit a4): involved in, IEA

Further genes annotated to more specific terms (4):
- CLN3 (CLN3 lysosomal/endosomal transmembrane protein, battenin)
- GNAS (GNAS complex locus)
- EDNRB (endothelin receptor type B)
- ABCG2 (ATP binding cassette subfamily G member 2)
